Organism: Canis lupus familiaris
Source: Gene Ontology annotations
Aspect: molecular function
Evidence codes: IBA biological aspect of ancestor; IEA electronic annotation; ISS sequence or structural similarity

Genes annotated directly (4):
- SMARCAL1 (SWI/SNF related, matrix associated, actin dependent regulator of chromatin, subfamily a like 1): enables, IBA; IEA
- ZRANB3 (zinc finger RANBP2-type containing 3): enables, IBA; IEA
- TP53 (tumor protein p53): enables, ISS
- RAD54L (RAD54 like): enables, IEA

GO term: ATP-dependent DNA/DNA annealing activity
An ATP-dependent activity that facilitates the formation of a complementary double-stranded DNA molecule.
Identifier: GO:0036310
Synonyms: nucleoside-triphosphatase activity involved in DNA annealing
Parent terms: is a ATP-dependent activity, acting on DNA; is a DNA/DNA annealing activity
